# sequence-specific single stranded DNA binding

Organism: Mus musculus
Source: Gene Ontology annotations
Aspect: molecular function
Evidence codes: IDA direct assay; ISO sequence orthology

Binding to single-stranded DNA of a specific nucleotide composition.

Genes annotated directly (2):
- Pcbp1 (poly(rC) binding protein 1): enables, IDA PMID:15836633
- Hsf1 (heat shock factor 1): enables, ISO

Further genes annotated to more specific terms (13):
- Ctc1 (CTS telomere maintenance complex component 1)
- Hnrnpa1 (heterogeneous nuclear ribonucleoprotein A1)
- Hnrnpa2b1 (heterogeneous nuclear ribonucleoprotein A2/B1)
- Nabp2 (nucleic acid binding protein 2)
- Pot1a (protection of telomeres 1A)
- Pot1b (protection of telomeres 1B)
- Rad50 (RAD50 double strand break repair protein)
- Rpa1 (replication protein A1)
- Rpa2 (replication protein A2)
- Stn1 (STN1, CST complex subunit)
- Terf1 (telomeric repeat binding factor 1)
- Terf2 (telomeric repeat binding factor 2)
- Terf2ip (telomeric repeat binding factor 2, interacting protein)

Identifier: GO:0098847
Parent terms: is a single-stranded DNA binding; is a sequence-specific DNA binding
Child terms with annotated genes: single-stranded telomeric DNA binding (13)
